Relations of Homo sapiens MUSK in MSigDB transcription factor motif sets, through Pathway Commons

MUSK has its expression controlled by CDC5L; ETS1; ETS2; ETV7; FOXA1; FOXO4; HAND1; IRF1; MEF2A; MYOD1; NF1; PAX2; POU1F1; POU3F2; REPIN1; STAT6; TAL1; TCF12; TCF3; TCF4; TEAD1; ZEB1; ZIC2; ZIC3.